Organism: Homo sapiens
Source: Enrichr library Elsevier Pathway Collection
Set type: genes taking part in a curated pathway
Resource: http://www.transgene.ru/disease-pathways/

Genes (9):
PER1, GNAQ, GNAI1, CREB1, MTNR1A, MAPT, GNAS, MTNR1B, PER2

Gene set: Sleep Disturbance (Hypothesis)
